Compound: GSK949675A
Species: Homo sapiens
Database: DSigDB
Evidence: kinase inhibitor profiling, GSK panel

Targets (1):
- PRKCH (protein kinase C eta): 4.62% of control activity at 1uM
